Organism: Homo sapiens
Source: Harmonizome dataset Pathway Commons Protein-Protein Interactions
Set type: interacting protein
Association: protein-protein associations from low-throughput or high-throughput protein-protein interaction data
Measurement: association by data aggregation

Genes (6):
ARHGEF5 LAGE3 RBM8A SEC24A UBA2 UBC

Set: SEPHS2
selenophosphate synthetase 2. This gene encodes an enzyme that synthesizes selenophosphate from selenide and ATP. Selenophosphate is the selenium donor used to synthesize selenocysteine, which is co-translationally incorporated into selenoproteins at in-frame UGA codons. Genes encoding selenocysteine contain a stem-loop secondary structure in their 3' UTR called a selenocysteine insertion sequence (SECIS) element. The protein encoded by this gene contains a selenocysteine residue in its predicted active site. There is a pseudogene for this gene on chromosome 5. [provided by RefSeq, Aug 2013] (NCBI Entrez Gene Database, 22928)
Link: http://www.ncbi.nlm.nih.gov/gene/22928
